Organism: Homo sapiens
Source: miEAA, GO Annotations indirect mature

microRNAs (58):
hsa-miR-8085, hsa-miR-4735-3p, hsa-miR-503-5p, hsa-miR-7843-5p, hsa-miR-3166, hsa-miR-383-3p, hsa-miR-4251, hsa-miR-424-5p, hsa-miR-20b-3p, hsa-miR-193b-3p, hsa-miR-18b-5p, hsa-miR-34c-5p, hsa-miR-19a-3p, hsa-miR-16-5p, hsa-miR-1233-5p, hsa-miR-6788-5p, hsa-miR-6778-5p, hsa-miR-6735-5p, hsa-miR-527, hsa-miR-6878-5p, hsa-miR-3120-3p, hsa-miR-1253, hsa-miR-18a-5p, hsa-miR-1-3p, hsa-miR-19b-3p,
hsa-miR-4468, hsa-miR-922, hsa-miR-335-5p, hsa-miR-518a-5p, hsa-miR-194-3p, hsa-miR-4436b-3p, hsa-miR-1324, hsa-miR-615-3p, hsa-miR-34a-5p, hsa-miR-128-3p, hsa-miR-30c-1-3p, hsa-miR-449a, hsa-miR-6838-5p, hsa-miR-646, hsa-miR-2278, hsa-miR-30c-2-3p, hsa-miR-497-5p, hsa-miR-15b-5p, hsa-miR-195-5p, hsa-miR-4632-5p, hsa-miR-15a-5p, hsa-miR-2276-5p, hsa-miR-3137, hsa-miR-6731-5p, hsa-miR-6879-5p,
hsa-miR-6770-5p, hsa-miR-4524a-5p, hsa-miR-4524b-5p, hsa-miR-6501-3p, hsa-miR-132-3p, hsa-miR-449b-5p, hsa-miR-589-5p, hsa-miR-4524b-3p

microRNA set: pronephric nephron development (GO:0039019)
